Highly expressed in Fibroblast eye
Rattus norvegicus, miEAA, Cellular miRNAome Highly expressed mature

microRNAs (9):
rno-let-7c-5p rno-let-7f-5p rno-miR-100-5p rno-miR-125b-5p rno-miR-127-3p rno-miR-22-3p rno-miR-222-3p rno-miR-92a-3p rno-miR-99b-5p
